Compound: baicalein
Species: Homo sapiens
Database: DSigDB
Evidence: Therapeutic Target Database

Inhibitor (7):
- ALOX5 (arachidonate 5-lipoxygenase)
- GLO1 (glyoxalase I)
- PREP (prolyl endopeptidase)
- SELL (selectin L)
- SELP (selectin P)
- TNF (tumor necrosis factor)
- XDH (xanthine dehydrogenase)
